Organism: Mus musculus
Source: miEAA, miRTarBase mature

microRNAs (2):
mmu-miR-362-3p mmu-miR-329-3p

microRNA set: Soat2
